Gene list: LGALS1
Species: Homo sapiens
Database: Harmonizome dataset Pathway Commons Protein-Protein Interactions
Description: lectin, galactoside-binding, soluble, 1. The galectins are a family of beta-galactoside-binding proteins implicated in modulating cell-cell and cell-matrix interactions. This gene product may act as an autocrine negative growth factor that regulates cell proliferation. [provided by RefSeq, Jul 2008] (NCBI Entrez Gene Database, 3956)
Link: http://www.ncbi.nlm.nih.gov/gene/3956
Set type: interacting protein
Association: protein-protein associations from low-throughput or high-throughput protein-protein interaction data
Measurement: association by data aggregation

Genes (1152):
AARS1, ABCA1, ABCA9, ABCB1, ABCE1, ABCF1, ABCG2, ABRA, ACACA, ACACB, ACAT1, ACLY, ACO1, ACO2, ACOT13, ACP1, ACSM3, ACTBL2, ACTC1, ACTG1, ACTN4, ACTR2, ACTR3, ADAMTS20, ADAMTSL4,
ADIPOR1, ADNP, AFAP1, AFDN, AGFG1, AGK, AGPAT1, AHNAK, AHNAK2, AIFM2, AIMP2, AJAP1, AK2, AKAP8, AKR1C1, AKR7A2, ALCAM, ALDH18A1, ALDH1B1, ALDOA, ALPK3, ALPP, ALYREF, ANKHD1, ANKRD17,
ANLN, ANP32B, ANXA1, ANXA2, AP2A1, AP2A2, AP2B1, AP2M1, AP2S1, AP4B1, APEX1, APOBEC3C, APOE, APRT, ARAP1, ARCN1, ARF1, ARF5, ARF6, ARFGAP1, ARG1, ARHGEF1, ARID4B, ARID5B, ARL2,
ARPC3, ARPC4, ASNS, ATAD3A, ATM, ATP5F1A, ATP5F1B, ATP5F1C, ATP5ME, ATP5MF, ATP5PO, ATP6V1B2, ATP6V1D, ATXN2L, BAG2, BAG6, BAHCC1, BICRA, BLVRB, BMP2K, BOLA2, BPTF, BRD10, BROX, BRWD1,
BUB1, BUB3, BYSL, BZW2, C1QBP, C4A, CACNA1G, CACYBP, CAD, CALCOCO2, CALD1, CALM1, CAMK2D, CAND1, CAP1, CAPN1, CAPNS1, CAPRIN1, CAPZA1, CAPZB, CAV1, CAVIN1, CAVIN3, CBFB, CBL,
CBX3, CCAR1, CCM2L, CCT2, CCT3, CCT4, CCT5, CCT6A, CCT7, CCT8, CD2, CD2AP, CD4, CD6, CD7, CD8A, CDC26, CDC42, CDC42EP1, CDK1, CDK5RAP2, CDV3, CDYL, CELF2, CENPV,
CEP170, CEP55, CFAP91, CFL1, CHAF1B, CHCHD3, CHD4, CHMP2A, CHMP4B, CIRBP, CKAP4, CKAP5, CLEC11A, CLIC1, CLIC2, CLIC4, CLIC5, CLNS1A, CLSTN1, CLTA, CLTB, CLTC, CNBP, CNN2, CNOT1,
CNOT11, CNOT4, CNTN5, COASY, COMT, COPA, COPB1, COPE, CORO1B, CORO1C, CPM, CPNE1, CPSF2, CPSF6, CPSF7, CROCC, CSE1L, CSF1, CSMD2, CSNK1A1, CSNK1A1L, CSNK2A1, CSNK2B, CTBP1, CTNND1,
CTPS1, CTR9, CTSD, CTSH, CYBA, CYC1, CYCS, CYP2U1, DAB2, DACT1, DARS1, DAZAP1, DBN1, DDOST, DDX1, DDX17, DDX18, DDX21, DDX24, DDX39B, DDX3X, DDX42, DDX47, DDX5, DDX51,
DDX6, DECR1, DENND3, DENND6B, DHX15, DHX16, DHX30, DHX58, DIAPH1, DIMT1, DIP2B, DIRAS2, DLD, DNAH8, DNAJB1, DNAJB11, DNAJB12, DNAJC7, DNM2, DNMT1, DPM1, DRG1, DSG2, DUSP15, DYNC1H1,
DYNC1LI1, DYNLRB1, EBNA1BP2, ECPAS, ECSIT, EDC4, EEF1B2, EEF1D, EEF1E1, EEF1G, EEF2, EFTUD2, EGFR, EHHADH, EIF2S1, EIF2S3, EIF3A, EIF3B, EIF3C, EIF3D, EIF3E, EIF3F, EIF3I, EIF3K, EIF3L,
EIF4A1, EIF4A3, EIF4E, EIF4G1, EIF4G2, EIF4H, EIF5, EIF5B, EIF6, ELAVL1, ELFN1, EMD, EMG1, ENO1, EP400, EPB41, EPC1, EPN1, EPRS1, EPS15, EPS15L1, ERBIN, ERC1, ERLIN1, ERLIN2,
ERP44, ESD, ESYT1, ESYT2, ETF1, ETV3, ETV6, EXOSC1, FAF2, FAM117B, FANCM, FARSB, FASN, FASTKD1, FAU, FBL, FDFT1, FEN1, FERMT3, FHL2, FKBP4, FLNA, FLNB, FLNC, FLOT1,
FLOT2, FN1, FOLR1, FOSL1, FOSL2, FOXC2, FOXP1, FRMD6, FRMPD4, FSCN1, FUBP1, FUBP3, FUS, FYN, FZD10, FZR1, G3BP1, G6PD, GABRR1, GALE, GALK1, GANAB, GAPDH, GAR1, GART,
GDI2, GEMIN2, GEMIN4, GEMIN5, GFPT1, GLRX3, GLUD1, GMPS, GNAI1, GNAI2, GNAI3, GNAS, GNB1, GNB1L, GNB2, GNB4, GNG12, GOLGA7, GP1BB, GPR158, GPRC5A, GRB2, GSK3B, GSTK1, GSTO1,
GSTP1, GTF2B, GTF2I, GTF3C4, GTPBP4, H1-1, H1-4, H1-5, H2AC1, H2AC4, H2AZ1, H2AZ2, H2BC11, H2BC12L, H2BC13, H2BC14, H2BC17, H3-3A, H3-4, H4C6, HADHA, HADHB, HBA2, HBE1, HBG1,
HBG2, HBZ, HCFC2, HDAC1, HEATR1, HIP1, HIP1R, HIRA, HK1, HK2, HLA-B, HMGA1, HMGB1, HMGB2, HNF4A, HNRNPA0, HNRNPA1, HNRNPA2B1, HNRNPA3, HNRNPAB, HNRNPC, HNRNPCL1, HNRNPD, HNRNPDL, HNRNPF,
HNRNPH1, HNRNPH2, HNRNPH3, HNRNPK, HNRNPL, HNRNPM, HNRNPR, HNRNPU, HOXA10, HOXB5, HP1BP3, HRAS, HSD17B10, HSD17B4, HSP90AA1, HSP90AB1, HSPA1B, HSPA5, HSPA8, HSPA9, HSPB1, HSPD1, HSPE1, HSPG2, IARS1,
IDI1, IGBP1, IGF2BP1, IGF2BP2, IGF2BP3, IGF2R, IGHG1, IL16, IL1B, ILF2, ILF3, ILK, IMMT, IMPDH2, INPPL1, INSM1, IPO4, IPO5, IPO7, IQGAP1, IST1, ITGA3, ITGA4, ITGA5, ITGAL,
ITGAV, ITGB1, ITSN2, JUN, KALRN, KANK2, KARS1, KCNG3, KHSRP, KIAA0319, KIDINS220, KIF12, KIF20B, KIF2C, KLF10, KMT2A, KPNA2, KPNB1, KRT1, KRT10, KRT16, KRT18, KRT19, KRT2, KRT31,
KRT5, KRT6A, KRT8, KRT9, LARP1, LARS1, LASP1, LBX2, LCN12, LCP1, LDHA, LDHB, LGALS3, LGALS3BP, LGALS7B, LIMS1, LMNA, LMNB1, LONP1, LOX, LRBA, LRP1B, LRPPRC, LRRC59, LSM12,
LSM3, LUZP1, LYN, LYPD3, LYPLA1, LYPLA2, MACF1, MACROD1, MACROH2A1, MAGEB10, MAGI1, MAP1A, MAP3K1, MAP3K5, MAP3K7, MAP4, MAP7D1, MAPRE1, MARS1, MAST4, MATN4, MATR3, MAX, MBNL1, MCAM,
MCF2L2, MCM2, MCM3, MCM4, MCM5, MCM6, MCM7, MCTP2, MDH2, MDN1, MED12L, MEMO1, MFHAS1, MIB1, MIDEAS, MIF, MISP, MPP1, MRGBP, MRPL13, MRPL14, MRPL19, MRPL43, MRPL53, MRPS23,
MRPS28, MRPS34, MRPS6, MRTFA, MRTO4, MSI2, MSN, MTHFD1, MTREX, MTRF1, MUC16, MUC3A, MUC5AC, MYBBP1A, MYC, MYH10, MYH9, MYL12B, MYL4, MYL6, MYO18A, MYO1D, MZT2B, NAA15, NAA38,
NABP2, NACA, NAIP, NAPA, NAPG, NARS1, NAT10, NAV3, NCBP1, NCOR1, NCOR2, NDUFA2, NDUFA5, NDUFA9, NDUFAF3, NDUFS1, NDUFS2, NDUFS3, NDUFV2, NECAP2, NEDD8, NEO1, NEXN, NFIL3, NHP2,
NOMO2, NONO, NOP58, NPC1L1, NPM1, NPR1, NPTX2, NQO1, NRDC, NSUN2, NT5E, NTPCR, NUCLEOLIN, NUDC, NUDT21, NUP155, NUP188, NUP205, NUP210, NUP214, NUP93, NUP98, OBSCN, OLA1, OPA1,
OPHN1, OTUD4, P3H1, P4HB, PA2G4, PABPC1, PABPC4, PACSIN3, PADI2, PAFAH1B2, PAFAH1B3, PAICS, PALD1, PARP1, PCBP1, PCBP2, PCM1, PCMT1, PCNA, PDAP1, PDCD10, PDCD5, PDCD6, PDCD6IP, PDHA1,
PDHA2, PDHB, PDIA6, PDLIM4, PDLIM5, PDLIM7, PDS5B, PELP1, PES1, PFDN2, PFKL, PFKP, PFN1, PGAM5, PGD, PGK1, PHB1, PHB2, PHF20, PHF5A, PHF6, PHGDH, PHLDB2, PI4KA, PICALM,
PIK3R2, PIN1, PITX2, PKM, PLA2G4A, PLEC, PLEKHH1, PLOD2, PML, PMVK, PNP, POLG, POLR1C, POLR2C, POLR3A, POP4, PPA1, PPA2, PPIA, PPID, PPIH, PPIL1, PPIP5K2, PPP1CA, PPP1CB,
PPP1R12A, PPP2CA, PPP2R1A, PPP2R3B, PPT1, PRDX1, PRDX2, PRDX3, PRDX6, PREX2, PRG4, PRKAR1B, PRKCB, PRKDC, PRMT1, PRMT5, PRNP, PRPF19, PRPF3, PRPF4, PRPF6, PRPS2, PRR11, PRRC2A, PRRC2C,
PSMA1, PSMA2, PSMA3, PSMA4, PSMA5, PSMA6, PSMA7, PSMB1, PSMB2, PSMB3, PSMB5, PSMB6, PSMC1, PSMC5, PSMC6, PSMD11, PSMD12, PSMD13, PSMD2, PSMD3, PSMD9, PSME3, PSMG1, PSMG2, PTBP1,
PTGES3, PTPN11, PTPN23, PTPRC, PUF60, PUM1, PXN, PYCR1, PYCR2, QARS, QKI, QPCTL, RAB10, RAB11B, RAB11FIP5, RAB35, RAB5C, RAB7A, RAC1, RAC2, RACK1, RAD50, RAE1, RAG1, RALGAPA1,
RALY, RAN, RANBP1, RAP1A, RAP1B, RAP2B, RARS1, RAVER1, RBBP4, RBFA, RBFOX2, RBM10, RBM12, RBM14, RBM3, RBM39, RBM4, RBMS2, RBMX, RBPJ, RCC1, RCC2, RCN1, RFC4, RFX7,
RIF1, RIMS2, RNF130, RNH1, RPA1, RPA2, RPL10, RPL10A, RPL11, RPL12, RPL13, RPL13A, RPL14, RPL15, RPL17, RPL18, RPL18A, RPL19, RPL21, RPL22, RPL23, RPL23A, RPL24, RPL26, RPL26L1,
RPL27A, RPL28, RPL29, RPL3, RPL30, RPL31, RPL35, RPL36, RPL38, RPL4, RPL5, RPL6, RPL7, RPL7A, RPL8, RPLP0, RPLP2, RPN1, RPP30, RPRD2, RPS10, RPS11, RPS13, RPS14, RPS15,
RPS15A, RPS16, RPS18, RPS19, RPS2, RPS20, RPS21, RPS23, RPS24, RPS25, RPS26, RPS27, RPS27L, RPS28, RPS3, RPS3A, RPS4X, RPS5, RPS6, RPS7, RPS8, RPS9, RPSA, RRAS2, RRM1,
RRP1B, RSL1D1, RSU1, RTCB, RTN4RL2, RTRAF, RUNX1, RUNX2, RUVBL2, S100A7, S100A8, SACS, SAMD9L, SAR1A, SAR1B, SARS1, SART3, SBNO2, SCAP, SCRIB, SDCBP, SDF2L1, SDF4, SDHA, SDHB,
SEC11C, SEC22B, SEC23B, SEC24C, SEC31A, SEC61B, SEPTIN11, SEPTIN2, SEPTIN7, SEPTIN9, SERPINH1, SET, SETX, SF1, SF3A3, SF3B1, SF3B3, SFPQ, SGO2, SH3BP4, SH3RF1, SHANK2, SHE, SIPA1, SIPA1L3,
SLC25A1, SLC25A10, SLC25A5, SLC2A1, SLC3A2, SLIRP, SMAP2, SMARCA5, SMC4, SMC6, SMCHD1, SMN2, SMTN, SMYD4, SNAP23, SNAP29, SND1, SNRNP200, SNRNP70, SNRPA, SNRPA1, SNRPB, SNRPD1, SNRPD2, SNRPD3,
SNRPE, SNRPF, SNU13, SNX19, SNX3, SPATA31H1, SPECC1, SPN, SPP1, SPTBN1, SQOR, SRI, SRM, SRP14, SRP9, SRSF1, SRSF3, SRSF6, SRSF9, SSB, SSBP1, SSR1, SSRP1, ST13, ST6GALNAC6,
STAT5B, STIP1, STMN1, STOM, STON2, STRAP, STX4, STXBP3, SUB1, SUCLG1, SUCLG2, SUMO2, SUPT5H, SUSD2, SVIL, SYK, SYNCRIP, SYNE1, TAF2, TAGLN2, TALDO1, TARDBP, TARS1, TBC1D15, TBL2,
TCERG1, TCF12, TCP1, TDG, TENM2, TEX2, TF, TFAM, TFRC, TGM2, THBS1, THOC2, TIA1, TIAL1, TK1, TKT, TLN1, TMEM131L, TMOD3, TMPO, TMPRSS11A, TNFRSF18, TNPO1, TNR, TNS2,
TOMM34, TOP1, TOP2A, TP53, TPH1, TPM3, TPP1, TPR, TRABD2A, TRAK1, TRAP1, TRAPPC3, TRIM21, TRIM28, TRIM69, TRPM1, TRRAP, TSN, TTC9C, TTLL12, TUBA4A, TUBB, TUBB3, TUBB4B, TUBB6,
TUFM, TXN, TYMS, U2AF1, U2AF2, UBA1, UBA52, UBAP2L, UBC, UBD, UBE2L3, UBE2M, UBE2N, UBE2NL, UBL5, UBR4, UBTF, UCK2, UPF1, UQCRFS1, USP10, USP15, USP36, USP39, USP4,
USP48, UTP18, VAMP8, VAPA, VARS1, VASP, VCAM1, VCL, VCP, VDAC1, VDAC2, VIM, VPREB1, VPS26A, VPS28, VPS35, VTA1, VTN, WDFY3, WDR36, WIPF1, XKRX, XPO1, XPO5, XRCC5,
XRCC6, XYLT1, YAF2, YARS1, YBX1, YES1, YTHDF2, YWHAB, YWHAE, YWHAG, YWHAH, YWHAQ, YWHAZ, ZBTB18, ZBTB40, ZC3H18, ZC3H7B, ZFHX3, ZNF106, ZNF354B, ZNF541, ZNF586, ZNF703, ZNF740, ZW10,
ZYX, ZZEF1
